# ALZHEIMER DISEASE 5

Organism: Homo sapiens
Source: DisGeNET, all sources
Class: Disease or Syndrome

Score below 0.1, mostly text-mined (18):
AD5, NLRP3, AKT1, STS, CASP1, CXADR, FHIT, IL1B, ITGA5, ITGAV, RAG2, TAT, VTN, SPHK1, MSC, PYCARD, GOLM1, ATAT1

UMLS: C1865868
